Nucleophile aminohydrolases, N-terminal
Homo sapiens, Harmonizome dataset InterPro Predicted Protein Domain Annotations

Link: https://www.ebi.ac.uk/interpro/entry/IPR029055
Set type: protein domain
Association: protein-protein domain associations by sequence similarity to domain signatures
Measurement: association by computational motif search

Genes (33):
AGA ASNS ASNSD1 ASRGL1 GFPT1 GFPT2 GGT1 GGT5 GGT6 GGT7 GGTLC1 GGTLC2 PPAT PSMA1 PSMA2 PSMA3 PSMA4 PSMA5 PSMA6 PSMA7 PSMA8 PSMB1 PSMB10 PSMB11 PSMB2
PSMB3 PSMB4 PSMB5 PSMB6 PSMB7 PSMB8 PSMB9 TASP1
